Organism: Xenopus tropicalis
Source: Gene Ontology annotations
Aspect: molecular function
Evidence codes: IBA biological aspect of ancestor; IEA electronic annotation

Genes annotated directly (1):
- ptgfr: enables, IEA; IBA

GO term: prostaglandin F receptor activity
Combining with prostaglandin F (PGF (2-alpha)) to initiate a change in cell activity.
Identifier: GO:0004958
Synonyms: PGF(2-alpha) receptor activity
Parent terms: is a prostaglandin receptor activity
